Organism: Homo sapiens
Source: MSigDB 2026.2.Hs, GO biological process

Members (7):
- CYP27B1 (cytochrome P450 family 27 subfamily B member 1)
- KANK2 (KN motif and ankyrin repeat domains 2)
- SNAI2 (snail family transcriptional repressor 2)
- RXRA (retinoid X receptor alpha)
- SNW1 (SNW domain containing 1)
- MN1 (MN1 proto-oncogene, transcriptional regulator)
- VDR (vitamin D receptor)

Gene set: GOBP_REGULATION_OF_VITAMIN_D_RECEPTOR_SIGNALING_PATHWAY
regulation of vitamin D receptor signaling pathway
Exact source: GO:0070562
